chondroitin sulfate proteoglycan catabolic process
Gallus gallus, Gene Ontology annotations

The chemical reactions and pathways resulting in the breakdown of chondroitin sulfate proteoglycans, which consist of a core protein linked to a chondroitin sulfate glycosaminoglycan. The chondroitin sulfate chain is composed of the repeating disaccharide unit beta-(1,4)-D-glucuronic acid-beta-(1,3)-N-acetyl-D-galactosamine, the latter of which can be O-sulfated.

Identifier: GO:0030207
Synonyms: chondroitin sulfate breakdown; chondroitin sulfate catabolism; chondroitin sulfate degradation; chondroitin sulphate catabolic process; chondroitin sulphate catabolism
Parent terms: is a proteoglycan catabolic process; is a chondroitin sulfate proteoglycan metabolic process
Aspect: biological process
Evidence codes: IBA biological aspect of ancestor; IEA electronic annotation

Genes annotated directly (4):
- ARSB (arylsulfatase B): involved in, IEA
- GUSB (glucuronidase beta): involved in, IBA; IEA
- HEXB (hexosaminidase subunit beta): involved in, IEA
- HYAL1 (hyaluronoglucosaminidase 1): involved in, IEA
